Organism: Drosophila melanogaster
Source: Alliance of Genome Resources curated wild-type expression

Genes expressed here (3):
- Pdf (Pigment-dispersing factor): (pupal stage, immunohistochemistry) PMID:9087517
- dimm (dimmed): (pupal stage, in situ reporter) PMID:20011537
- Eh (Eclosion hormone): (pharate adult stage P15, in situ reporter) PMID:29427506; (pharate adult stage P14, in situ reporter) PMID:29427506

Structure: pupal Pdf neuron close to tritocerebrum
Pupal Pdf expressing neuron whose soma is located in a cluster antero-ventral the tritocerebrum. There are 2-4 of these per cluster.
Identifier: FBbt:00100176
Synonyms: pupal PDF-Tri
Parent terms: is a neurosecretory cell of brain; is a pupal Pdf neuron
